Hif1a (hypoxia inducible factor 1, alpha subunit) (part 2 of 2)
Mus musculus, TFLink, small- and large-scale evidence

Targets, continued:
Gemin5, Nek8, Srm, Ktn1, Rictor, Zbtb4, Helq, Smim7, Coil, Plekhf1, Il10ra, Cd28, Mef2a, Cstf2, Zc3h12a, Oser1, Rps6ka4, Cisd3, Zfp106, Dach2, Utp20, Cdon, Ext1, Spag4, Psat1,
Adam9, 2010109A12Rik, Osgep, Vps8, Wdr43, Fam53b, Capn15, Pex13, Rnf181, Mrpl48, Cyren, Tex261, Scp2, Cdkn1a, Rrn3, Smurf2, Rgp1, 2610021A01Rik, Smad4, Rnmt, Zdhhc12, Polr3b, Atg12, Eif4a1, Tcof1,
Yeats4, Fam50a, Stom, Rnf19a, Srr, Wdr75, Msl2, Arrb1, Drc3, Gm29427, Zfp764l1, Zfp36l2, Slc16a1, Rnf113a1, Clpb, Etv5, Bnip3, Gabpb2, Srsf11, Mtfr1, Trbj2-7, Kbtbd7, Hdac10, Snx14, Alyref2,
Greb1, Atp5f1d, Sod1, Psmc5, Ppp6r1, Mlh1, Etv6, Mideas, Faah, Szt2, Hnrnpa0, Mpp7, Lonp1, Polg, Zc3h7a, Kif17, Dap, Ube2d1, Srp19, Ttll13, Chka, Asxl1, Epo, Prelid2, Cox4i1,
Trip4, Snapc2, Pdss1, Hint3, Lrrc8d, Ube3a, Tmem18, Cd274, Gprasp1, Iars1, Wtap, Gpat4, Trappc5, Nampt, Arhgef17, Ireb2, Fabp3, Mettl25, Gramd1a, Mthfd1l, Ptcd3, Polr3e, Polh, Irf3, Zfp251,
Sucla2, Smg8, Trim28, Dnajb12, Usp32, Zscan26, Cmklr1, Mgme1, Ache, Tmem175, Ak2, Copa, Tdrd3, Dtd2, Nemf, Nr4a3, Phip, Galk2, Dhx30, Rrp1b, Cep350, Stard7, Pms1, Ptgs2, Rasa2,
H2ac4, Tbl2, Lyset, Neurl2, Hnrnpdl, Pxmp2, Gmps, Sacs, Npm1, Kpna1, Taok3, Hook2, Lta4h, Sugp1, Arpc2, Setd1a, Dnph1, Pik3ip1, Ulk1, Chsy1, Orc4, Mfhas1, Erp29, Sdad1, Fam76a,
Arl2, Arhgap17, Rrp1, Fam229b, Cd47, Zfp810, Pacs1, Nr2c2ap, Hells, Afmid, Polr1b, Bicdl1, Mettl18, Arfgap2, Ndufa9, Alas1, Btbd8, Lrrc51, Kifbp, Txnrd2, Saal1, Sf3a2, Tsn, Phf5a, Pole,
Ccr4, Psmc2, Ppp2ca, Eif4ebp1, Gm3336, Chd2, Bscl2, Rad51b, Frg1, Rab2b, Nap1l1, Sec24a, Pfkfb2, Stat6, Eif6, Rcbtb2, Ldha, Dph1, Anp32b, Dut, P4hb, Adck5, Eno2, H3c1, Zfp26,
Qser1, Khnyn, Ssb, Cul9, Eed, Cited2, Tcta, Ociad1, Rbpms, Smc4, Itgb3bp, Canx, Alg9, Dnajc11, Tpm1, Fcor, Cul4a, Armcx5, Zfp655, H3c2, Anks1, Mthfd1, Sppl3, Mfsd11, Mgat2,
Med4, Atxn7l3, Tapt1, Sdf2l1, Tsr3, Brf1, Pigx, Atf7ip, Adamts6, Msh5, Aprt, Nbeal1, P3h1, Inpp5k, Stip1, Arpc5l, Bcl2, Zfp422, Comt, Casc3, Fbxo42, Mrps26, Rere, Alox5ap, Urgcp,
6430550D23Rik, Rab21, Thumpd1, Nsd2, Clcn2, Rad1, Extl3, Golga5, Dpp3, Ctbp1, Tspo, Apbb1ip, Mlycd, Upf3a, Mkrn1, Rpl26, Kbtbd12, Rnf187, Eloa, Mtmr2, Vopp1, Adprm, Pxmp4, Bid, Borcs7,
Clcn7, Enoph1, Scml4, Septin11, Slc35a4, Cenpv, Helb, Eif1, Noc2l, Ndufa11, Rad52, Fhad1, Tbc1d17, Wdr54, Ints10, Abca2, Coq2, Mrpl58, Mob3b, Gak, Nxt1, Abhd16a, Shisa5, Hjurp, Ythdf3,
Scap, Sdcbp, H2bc21, Foxred1, Golga4, Nipsnap2, F10, Lamp1, Plekha2, Ttk, Dffb, Vapb, Tubd1, Aloxe3, Flvcr1, Mbd2, Pnpo, Ints13, Map3k4, Fli1, Lsm12, Fam161a, Ankfy1, Ciao3, Cdk11b,
Lck, Golim4, Gzf1, Cmss1, Exoc2, Psma7, Txnl4b, Rab23, Mfsd2a, Cog3, Arl4c, Fubp1, Zfp335, Zdhhc17, Scaf1, Fpgt, Adcy3, Osgin2, Zfp747, Slc35d3, Lrrc41, Zfyve1, Cblb, Pde4d, Zfp142,
Kif9, Tob2, Tspyl2, Slain2, Usp37, Nadk, Ell, Tmem242, Atp6ap1, Ppil4, Sgms1, Ankrd37, Maf, Gm10961, Cct6b, Slc35e2, Zfp524, Mphosph10, Fas, Rpa3, Nkx3-1, Nfyb, Gpbp1, Relt, Cops2,
Pcnx3, Timm22, Snrnp200, Wfdc3, Slx4ip, Tipin, Riok2, Gskip, Elp5, Npas2, Tulp4, Fdxacb1, Add1, Mdc1, Map2k6, Net1, Taf8, Imp4, Fbxo33, Ccnd3, Sla, Pnrc2, Fam8a1, Rps6kb1, Fbxw9,
Frmd6, Clptm1l, Gm10800, Nup58, Idh1, Samm50, Wdr53, Kcnk7, Smcr8, Cfap20dc, Mapk8ip3, Srp14, Otulin, Ablim1, Ep300, Stxbp4, Cog6, Ube2d3, Gadd45g, Larp4, Map3k5, Xpnpep1, Nsun3, Pde4a, Odad1,
Ptprs, Ing5, Crk, Septin9, H2az1, Flad1, Irf2bpl, Nmrk1, Chek2, Xpot, Csrp1, Tut1, Clint1, Ablim2, Prpf4, Prr5l, Miga1, Ndfip1, Ddx19a, Dusp1, Commd9, Dclre1c, Cnn3, Sf3a3, Ercc1,
Fnbp1, Dnajb5, Unc50, Ptgfr, Gtse1, Ssrp1, Dusp8, Bend5, Nhlrc1, Ccne2, Rps15, Fbxl18, Pik3r3, Dbil5, Lias, Ppcdc, Matcap1, Atp2a2, Paics, Dhx15, B9d1, Zmiz1, Cplane2, Uck2, Bckdha,
Ppp1cb, Blmh, Dbr1, Aplp1, Rsbn1, Elp3, Kifc1, Clybl, Gdf9, Adcy7, Hnrnpc, Senp8, Top1, Acsf3, Osbpl10, Aff1, Tspyl1, Sertad2, Nol10, Hars2, Hcfc2, H2ac20, Vwa1, Entr1, Sptan1,
Slc25a4, Morc3, Usp30, Exo5, Gpr132, Wdr77, Nfkb1, Srfbp1, Maml3, Hmgxb3, Bloc1s3, Eif4e, Sos2, Ncbp3, Gmfb, Cars1, Lcorl, Nfia, Rbm34, Akap11, Cyb5d1, Snapin, Capza1, Usf1, Scfd1,
Nabp1, Tmem198, Ik, Psmb5, Rab18, Polr2b, Fmc1, Trim13, Chd8, Bcl11b, Pdk1, Rfc1, Bzw1, Elf2, Cdc123, Alkbh1, Map1lc3b, Slc50a1, Tmem109, Mlxip, Brd10, Rhof, Nucleolin, Abcc10, Mynn,
Gale, Cit, Ccnd2, Naa60, Vamp4, Madd, Pnn, Nhlrc2, Ptpa, Spty2d1, Fbxo22, Pnpla6, Rsbn1l, Hdac7, Cep95, Rtf2, Tmem120a, Got2, Tpi1, Snrpd1, Ctnnbl1, Fitm2, Ndufs3, Igsf6, Agap1,
Arhgap11a, Tsnax, Flywch1, Acap3, Ece2, Pacs2, St13, Apbb3, Riox2, Gamt, Siah1b, Sar1a, Dhx38, Ppm1a, Lancl1, Kpna4, Tdg, Taf1, Extl2, Tes, Trappc10, Rbbp4, Atf7, Gprc5a, Dip2a,
Arid1a, Phf20, Slc19a1, Hsdl1, Qrich1, Pigu, Psmc1, Ddb1, Nrg4, Dusp2, Nup107, Hspd1, Atp2c1, Spryd3, Efhd2, Zc3h14, Taf3, Cbarp, Atp6v0b, Slc9b2, Abca3, Orai1, Hnrnpab, Lamtor1, Ap5b1,
Gtf3c6, Frg2f1, Slc16a6, Chpf, Patl1, H1f2, Clic1, Polr3a, Dynll1, Atp6v1c1, Lrrc8a, Tnfaip3, Pold3, Zfp770, Fancl, Cyp2s1, Dazap1, B3gnt2, Mrpl35, Tardbp, Gm20695, Mxd3, Nudt8, Abhd4, Rell2,
Ercc4, Mex3d, Pyroxd1, Ttc14, Rcor2, Fance, Tatdn2, Arhgef2, Polr3gl, Ddx47, Mrpl32, Syce2, Gna13, Mrps15, Adh5, Fzd7, Hilpda, Tet3, Zranb1, Atp5mc2, Nol8, Ppie, Atp10a, Cdc42se1, Hus1,
Rpl12, N4bp3, Khsrp, Slx4, Secisbp2, Rtel1, Psmd3, Rasa1, Erich1, Exosc10, Mapk1ip1l, 4930558K02Rik, Letm2, Rps27l, Sirt4, Tom1l2, Rmi1, Yrdc, Hspa4, Aurka, Crbn, Ebf1, Snap47, Memo1, Rdx,
Aco1, Spdl1, Gmnn, Nfx1, Creld1, Abr, Nab2, Med21, Cdk16, Fam3c, Stat5b, Alg3, Herpud1, Rnf14, Spout1, Dipk2a, Zbtb7b, Dpagt1, Znrf3, Rnf168, Pdzd11, Ftsj3, Pbld2, Dus1l, Zfp12,
Eeig2, Tet2, Mpc1, Zzz3, Picalm, Pds5b, Gar1, Sde2, Bcl6, Cox7a1, Cenpw, Hist1h2ap, Rbpj, Nbn, Zc3h4, Nip7, Cntf, Erlin1, Id2, Tubgcp2, Garin5a, Isca1, Sh2b2, Serpine1, Pla2g12a,
Ube2m, Cbl, Fiz1, Pmm2, Phf3, Vgll4, Cryzl2, Ccdc134, Ube2v1, Plpp5, Tfg, Rnf217, Lsm8, Stap2, Obsl1, Golga7, Cwc22, Mia2, Mettl9, Lysmd3, Tigd2, Pou2f1, Scyl1, C1d, Gng5,
Gnptg, Shb, Dixdc1, Bcl2l12, Fbxo7, Nol7, Plod3, Smarcc2, Thoc6, Ier3, Cnbp, Ikzf3, Kbtbd6, Hddc3, Ddit3, Med22, Fkbp3, Synj2, Zfp277, Dad1, Egln2, Cybc1, Smad3, Naa16, Pex12,
Rpl35a, Slc7a6os, Runx3, Cdyl2, Cnppd1, Tmem127, Kdsr, Vac14, Cdca2, Rpl9, N4bp1, Rab13, Btaf1, Ehd3, Hcn3, Irgq, Rnf152, Zfp574, Brd4, Ift56, Pard3, Fam204a, Atp23, Rc3h2, Nufip2,
Gys1, Fam149b, Wdfy2, Drc8, Ppat, Atp8a1, Slc31a2, Dapk3, Rmp64, Snx19, Rbm6, Traj37, Cxcl12, Chtf8, Polr1c, Setx, Mllt11, Prcc, Psma1, Lactb2, Mis12, Exosc5, Cln5, Nubp2, R3hcc1l,
Tnfsf14, Sinhcaf, Rabggtb, Ubald2, Mrpl3, Usp48, Tmtc4, Aspscr1, Pitpnc1, Jun, Mrs2, Il7r, Eif4a3, Thoc7, Scamp5, Ddx23, Afg2a, Eif2ak4, Mbtd1, Zbtb7a, Dpp8, Ankib1, Yy1, Ppp2r5b, Bax,
Coq9, Myo1h, Bmpr2, Yjefn3, Psph, Dmac2, Hbs1l, Rplp2, Bcl10, Ccng2, Tbc1d7, Asb3, Bmyc, Tesmin, Edrf1, Ddhd1, Ndufa2, Arhgef11, Hexb, Trp53i13, Herc2, Dcun1d4, Csnk1g3, Uqcrq, Alg2,
Traj11, Zcchc3, Mgat5, Prdm9, Epc1, Hspa14, Kiaa0100, Zfp830, Kpna3, Wdr74, Rmnd1, Kazald1, Acin1, Dolk, Nop16, Ppfia3, Cks2, Ube2h, Phf12, M6pr, Mex3c, Golt1b, Atpaf2, Isoc2b, Eif3b,
Phtf2, Mrpl18, Atn1, Foxo3, Chtop, Lca5l, Acbd4, Pigq, Btbd6, Entpd5, Tamm41, Gtf2f1, Manbal, Gtf2b, Eid1, Bin2, Snx6, Mrnip, Acbd5, Vps35, Mpc2, Ndufs1, Rnf32, Smchd1, Srd5a3,
Prr11, Rps12, Tbcel, Bnip3l, Nr1h3, Zfp322a, Tnfrsf9, Rhbdd2, Hax1, Arrdc3, Jmy, Cd2bp2, Parp2, Emp1, Ube2z, Serinc1, Mon2, Med6, Tex26, Itk, Tfb2m, Noc3l, Susd6, Adrm1, Map4,
Plau, Ccdc38, Rbm15b, Phax, Ankrd60, Nol4l, Eef2, Inpp5e, Rabl6, Jak3, Ubn2, Ralbp1, Pgk1, Rnf44, Trappc8, Hpse, Pcif1, Clns1a, Arl6ip5, Slc10a7, Tmed7, Dcaf10, Basp1, Elovl6, Rab5a,
Yipf3, 6430548M08Rik, Bola1, Icam5, Polr3k, Ltb, Cdc20, Ilf2, Maff, Cpox, Sympk, Rad50, Tada1, Atp8b4, Txndc9, Pabpc1, Limd1, Syt7, Flt3l, Rpusd4, Mycbp2, Trmo, Tmem79, N4bp2, Gtpbp10,
Slc25a30, Zfp473, 2700049A03Rik, Phf19, Utp4, Nucb1, Zbtb41, Rubcnl, Strn3, Ndufb5, Dyrk1b, Slain1, Srsf7, Rmc1, Ilf3, Ruvbl2, Hyls1, Spop, Sra1, Ppm1h, Exd2, Phlda3, Bend3, Guf1, Igf1r,
Mms22l, Cenps, Traj38, Mbnl1, Ap5s1, Api5, Slc25a1, Osbpl2, Tmem192, Sugt1, Clcn6, Akap9, Mapkapk2, Ppp2cb, Tsga10, Zfp11, Plpp1, Skil, Kdm2b, Tmem64, Rnh1, Fam3a, Hadh, Ang, Parl,
Slc37a4, Foxred2, Zmym6, Ldlrad4, Ptger1, Rnf111, Cebpz, Kbtbd11, Cand1, Rpl10, Bsg, Rps3a1, Bod1l, 4930404H24Rik, Atxn7l1, Eif2b3, Dhrs13, Zfp141, Ano10, Kremen1, Cnot1, Mrpl33, Rps27a, Birc3, Fech,
Eefsec, Usp4, Ntan1, Gnai2, Gsk3b, Slc1a4, Zfp597, Cipc, Vamp2, Tex2, Tmem131l, Tent5a, C2cd3, Ppp1r15a, Lnpk, Ccnl2, Lmbrd1, Wdr73, Ift46, Pnkd, D5Ertd579e, Tsen34, Ccna2, Ino80b, Itgb1bp1,
Stag3, Gpr68, Lcp2, Tbkbp1, Rpl27, Pip5k1c, Hnrnpl, Lef1, Adprh, Dnaaf1, Spry1, Sema6b, Oxld1, Mfap1a, Polr2d, C2cd2l, Maml1, Ash1l, Arl2bp, Trib3, Atpaf1, Ddx39a, Atp7b, Tbc1d13, Tnik,
Ncbp2, G3bp1, Smg7, Klf4, Apex1, Fbxo38, Tmem223, Sec13, Wwox, Setd1b, Kcnb1, Stk11, Tent2, D16Ertd472e, Dock4, Atp5pb, Id3, Ier2, Hnrnpk, Preb, Tmem86a, Begain, Pdap1, Rcc1l, Egln1,
Arl4a, Hemk2, Ahcyl1, Ilrun, Me2, Vim, Nop10, Egr3, Adgrl1, Prpf4b, P4ha1, Ssbp1, Slc9d1, Ubqln1, Xpo5, Eif2b4, Blm, Dmxl1, Mta2, Zfp882, Stard6, Tyw3, Rapgef6, Ap4e1, Gopc,
Dr1, Pih1d1, Mrpl43, Rb1, Hmg20a, Pold2, Tbc1d8b, Dtx4, C8g, Mepce, Akap10, Trim23, Mob4, Chst2, Tmem243, Nifk, 4930503L19Rik, Cdnf, Mageb3, Proser2, Exoc7, Arl6ip6, Zfp703, Cox20, Med18,
Zfp292, Prickle1, Dusp16, Tle6, Sh3kbp1, Rnpepl1, Traj43, Uqcrh, Ttc32, Invs, Dennd5a, Usp31, Arhgef1, Nckap5l, Rmnd5a, Ube2g2, Snupn, Stt3b, Zrsr2, Ctps1, Mdk, Nudt19, Adnp, Rbms1, Slc39a1,
Slc41a1, Bhlhe40, Ankrd40, Pdcd5, Calm3, Eif2b1, Fam168a, Fntb, Suz12, Cdipt, Mettl23, Tm2d1, Wasl, Tcp1, Msto1, Triobp, Rab39a, Btbd10, Unc13a, Pxk, Nos2, Desi1, Coa5, Ate1, Ascc2,
Ctla4, Brcc3, Gcc2, Mcee, Klf13, Cbx8, Cops7a, Prorp, Rrm1, Aamp, Fgf15, Trbc1, Mcm4, Ptgfrn, Map4k5, Impa1, Vars1, Il2rb, Rbx1, Hnrnpa3, Rps17, Cog5, Rad9b, Mrm1, Mapk14,
Strip1, Spaca6, Gapvd1, Lrsam1, Zhx3, Dram1, Ppp1r13l, H2-DMb2, Ints5, Rbm15, Ccn2, Gen1, Rtn4, Emc7, Ctdnep1, Appl2, Cwc25, Sfi1, Ccdc88c, Pkm, Znhit1, Drg2, Ttc5, Rpl41, Flt1,
Leng8, Dcun1d3, Ift38, Nedd8, Elp6, Slc36a1, Vps13d, Dis3l2, Pkp2, Cxxc1, Arglu1, Slc33a1, Rps27, 1700064H15Rik, Prex1, Snx15, Sdhaf3, Cfap97, Psma2, Acbd3, Map3k10, Safb, Pag1, Ldb1, Mrfap1,
Nfyc, Tnnt1, Trim44, Entrep3, Dennd4b, Gfpt1, Ctdp1, Hsph1, Bap1, Gm10941, Pax5, AW554918, Zfp36l1, Zc3h3, Bola3, Rfxap, Farsa, Il4i1, Slc39a10, Septin2, Kcnab2, Osgepl1, Grb2, Moap1, Aff4,
Tmem63b, Tbcc, Gnptab, Marchf8, Echdc1, Arih1, Gadd45a, Rnf145, Timmdc1, Smarcd2, Fam53c, Agfg1, D930020B18Rik, Mysm1, Zfp41, Mblac2, Nlgn2, Pomt1, Agrp, Pum3, Decr1, Dux, Crebzf, Rraga, Yap1,
Ccin, Gm21985, Smdt1, St7l, Tnpo3, Eftud2, Polr2m, Smad7, Ice2, Dpm1, Ganc, Snx25, Ahctf1, Bud31, H13, Pofut2, Pank3, Prkar1a, Rpl18, Pxn, Axin1, Srprb, Emc10, Rpl4, Tbc1d9b,
H2bc7, Ramacl, Naa15, Rars2, Gadd45b, Zfp688, Plcxd2, Mthfr, Azi2, Atpsckmt, Nop14, Ccdc191, Mapkapk5, Dhrs11, Pcgf5, Tiam1, Rhbdd1, Zap70, Sdk1, Kpnb1, Zwilch, Tuba4a, Cmc2, Hars1, Psme3,
Naa30, Rad23b, Rbm17, Ttc39d, Rab33b, Tor1aip1, Ybx1, Nav2, Poldip2, H2bc18, Gm26920, Usp42, Klhdc4, Pim3, Asap1, Tpr, Xpo6, Tmem260, Tmem60, Rab1a, Thoc1, Cyth4, Dgkz, Pmepa1, Tpk1,
Supt3, Armc7, Fn1, Rad18, Calm2, Naa35, Ift80, Sash3, Zfp438, Nek1, Sec61b, Mrpl49, Armc9, Cenpx, E2f5, Sp2, Noxo1, Rap1gds1, Cnot11, Tatdn3, Ddost, H2ac12, Mettl13, Eci2, Cc2d1b,
Zfas1, Pex1, Ndufaf4, Alg11, Rundc1, Ski, Il21, Uqcc3, Blzf1, Pfn4, Foxj2, Actb, Ddx20, Pds5a, Vegfa, 6820408C15Rik, Stag2, Atrn, Uqcc4, Larp1, Unc13b, Cnbd2, Tbc1d20, Clip2, Psmg3,
Triap1, Zbtb8os, Zbtb40, Pelo, Pygl, Ptp4a2, Uqcc2, Lbr, Donson, Stk32c, Rspry1, Ebpl, Ptprc, Ppp1r10, Srsf3, Pomp, Gimap1, Taf4, Atp11b, B4gat1, Insr, Arhgap35, Arfgef2, Polr2e, St6gal1,
Rhoh, Cdh24, Babam2, Cnih4, Klhl18, Hnrnpll, Trmt44, Tmem65, Stau2, Ginm1, Fam171b, E2f1, Wsb1, Ube2q2, Ak6, Ddx50, Tcam1, Dcx, Eif5a, Ecpas, Bltp3a, Vegfb, Tmsb10, Malt1, Pigc,
Opa3, Prdm15, Arl15, Wdr1, Supt5, Naa38, Psmg4, Adat3, Gnb1l, Tiparp, Ttf1, Sqle, Rps16, Cst7, Pten, Ddx10, Krt19, Ncstn, Errfi1, Chchd4, Asxl2, Arl8b, Phrf1, Ddx54, H1f3,
Ero1a, Hexa, Gbp5, Junb, Ubr4, Tbc1d14, Slc30a5, Plod1, Vps4b, Cdca5, Dctpp1, Myl4, Tbc1d22a, Cmc4, Zfpl1, Dnajb6, Golga3, Zfp516, Atp7a, Gm10699, Slc31a1, Hivep2, Dhrs9, Ppp1r3g, Snapc1,
Zfp180, Ggact, Hgsnat, Rbm27, Rnf7, Znrf2, Copb2, Fto, Ing3, Actr6, Usp2, Tm9sf1, Stk38, Mrps30, Mmut, Pla2g4a, Psen1, Pacc1, Fam216a, Ormdl1, Nelfb, Flcn, Wdsub1, Fdx2, Zfp318,
Pdia6, Rubcn, Pno1, Rps6, Rab8a, Sin3a, Taco1, Saysd1, Dus4l, Hic1, Zscan25, Usp36, Cfl2, Ncaph2, Vasp, Ube2q1, Ddx41, Angpt1, Mfsd1, Lpcat4, Eloc, Rab28, Tnpo1, Tex14, Ahi1,
Rnf216, Map2k4, Pmf1, Prpf38a, Nsfl1c, Taf9, Txndc15, Ckap5, Prkcsh, Tnfaip8, Ankrd13a, Gosr2, Creb1, Plekha4, Man1a, Ern1, Tomm22, Gins1, Herc1, Sowahc, Bag2, Sec23ip, Zbtb11, Gnb2, Phb1,
Tnfaip1, Iqcg, Max, Kifc5b, Atm, Ggt7, Sfpq, Mkks, Mcmbp, Ctnna1, Traj27, G3bp2, Klhl17, Brsk2, Zcwpw1, Cgas, Xpnpep3, Prep, Chkb, Nagpa, Ift52, Rpl36a, Hdlbp, Nras, Ttc3,
Bmp2k, Ppib, Tsfm, Ccdc50, Itgb2, Nemp1, Rrp36, Klf11, Mdp1, Amn1, Eno1, Acadvl, Vps54, Tox4, Safb2, Slc38a10, Mtmr3, Rassf1, Eif1a, Ap4b1, Slc29a1, Rps11, Map2k7, Tm2d2, Dok2,
Ctnna3, Tube1, Snrpb2, Arf4, Srebf1, Golgb1, Sult2b1, Nsrp1, Kdm1a, Mafg, Ap1m1, Tab1, Rab3gap2, Mmachc, Pde7a, Mxi1, Washc4, Zfp646, Cpsf2, Caprin1, Ptpn1, Aldh16a1, Rnf4, Osbpl3, Pbld1,
Gps2, Mtmr10, Or4c115, Trmt5, Gas2, Chst11, Heatr6, AA474408, Hmox1, Atp5mj, Sh3rf1, Xpo4, Gfer, Arhgdia, Metap1d, Plk2, 9430015G10Rik, Elk4, Ncoa4, Tnfsf9, Ppp1r12b, Chd1l, Aebp2, Gpi1, Rcan3,
Mterf3, Dtx3, Zfp560, Crtc2, Tmem39b, Taf5l, Zfat, Thrap3, Rps2, Rps26, Ulk2, Srsf9, Spice1, Atl3, Spcs3, Tcf12, Disp3, Arhgap45, Eaf2, Saraf, Abitram, Trim65, Prpf19, Get4, Ccdc137,
Bub1b, Traf7, Dcaf11, Clk2, Gm5447, Ube2f, Bcl7b, Slc2a1, Dctn6, Ssbp2, Ythdf2, Iqch, Vps28, Champ1, Plek, Bcs1l, Kctd5, Sh3bp2, Mier2, Zfp652, Dnttip1, Plbd2, Tcf4, Etv3, Dcaf12,
Irgm1, Dhrs1, Zfp617, Mrpl22, Rab3gap1, Gpn3, Mlh3, Myo5a, Pcmt1, Camk2d, Ccne1, Wdr4, Grhpr, Pms2, Kbtbd4, Zfp593, Foxj3, Patz1, Atf2, Pfn2, Ccnt1, Aasdh, Tmem266, Gm42957, Ccdc40,
Slc35a1, Ndrg3, Itpr2, Cnst, Zmym2, Cyp51, Purg, Myo1c, Anapc2, Dnajb4, Gm20390, Gba2, Hps1, Vav1, Bmpr1a, Odr4, Gorasp1, Peli1, Snx17, Mrpl13, Thap7, Slc35b3, Gm43552, Rpusd2, Wbp4,
Snrpa, Gdi2, Ppp1r9b, Pdik1l, Zfp386, R3hcc1, U2af1, Cdc34, Frs3, Dcakd, Stub1, Prkce, Slc12a2, Lrrc27, Ubxn2b, Foxa3, Cnpy3, Cog8, Stradb, Ppp2r5a, Zfp217, Tbcd, Ccni, Slc39a13, Atad2,
Atp6v1d, Slc25a33, Prkacb, Cep170, Nfkbia, Btf3, Eepd1, Zdhhc21, H2ac11, Nme1, Dop1a, Mier1, Agl, Tff3, Ntng2, Ddx52, Hif3a, Adprs, Trpc4ap, Dhx9, Derpc, Narf, Mmp2, Ppa1, Prkag2,
Cysltr1, Mrpl14, Prdx4, Hsf2, Usf2, Irak3, Myh10, Mtg1, Mtnd4l, Mcl1, Wiz, Proser1, Yipf2, Denr, Necap1, Numb, Mtdh, Gpx4, Eef1akmt3, Arfgef1, Erp44, Sphk2, Klhdc1, Syp, Dctn1,
Gmppb, Esco1, Oga, Get1, Ndufaf1, Cpsf3, Rpl22, Pnrc1, Tcea1, Mettl25b, Ankrd50, Plag1, Cant1, Anks3, Parg, Tia1, Dnajc5, Ddx46, Wdfy1, Akap1, Nsmaf, Ric8a, Dgat1, Cbx5, Lsm11,
Ank3, Bnip2, Nktr, Far1, Cdk13, Odf2, Mia3, Ipo7, Asb7, Bbof1, Phf7, Klf10, Rnf38, Mtf2, Ccrl2, Slc72a1, Rhoa, Serinc4, Prdx5, Zfp365, Hmgb1, Hscb, Ppp3cc, Tap2, Dph6,
Sh3bp5, Mrps27, Hdhd3, Ptpn21, Luc7l2, Ccdc15, Atp9b, Amz2, Ahcyl2, Dhx34, Srsf4, Cops5, Gm10722, Arcn1, Cnot6, Slc35e3, Ciao2b, Hint1, Plagl2, Eef2kmt, Cast, Fndc3a, Rnf114, Syf2, Cbx7,
Psmd11, Pkp4, Gls2, Atp6v0d1, Parp9, Irf8, Klhl10, Lrrc47, Phf8, Ncln, Il10rb, Slc41a2, Pik3c2b, Cep76
